# negative regulation of cytoskeleton organization

Organism: Mus musculus
Source: Gene Ontology annotations
Aspect: biological process
Evidence codes: IDA direct assay; ISO sequence orthology; ISS sequence or structural similarity

Any process that stops, prevents, or reduces the frequency, rate or extent of the formation, arrangement of constituent parts, or disassembly of cytoskeletal structures.

Genes annotated directly (2):
- Espn (espin): involved in, IDA PMID:15190118
- Iqschfp (Iqcj and Schip1 fusion protein): involved in, ISS; ISO

Further genes annotated to more specific terms (165):
Add1, Add2, Add3, Apc, Apc2, Arap1, Arfgef1, Arhgap28, Arhgap6, Arhgef18, Arhgef2, Arhgef7, Arpin, Atxn7, Avil, Bbof1, Bbs4, Bmerb1, Camsap1, Camsap2, Camsap3, Capg, Capn1, Capza1, Capza1b,
Capza2, Capza3, Capzb, Cav3, Ccdc88c, Ccnf, Cdh5, Cdk5rap2, Cenatac, Cfl1, Cgnl1, Cib1, Ckap2, Ckap2l, Clasp1, Clasp2, Clip3, Coro1a, Coro1b, Coro2b, Ctnna2, Cyrib, Dbn1, Diaph3, Dlc1,
Dnai3, Dyrk1a, Eml2, Eml4, Eps8, Evl, F11r, Fgf13, Fhod3, Fkbp4, Flii, Frmd7, Gas2l1, Gas2l2, Gmfb, Gmfg, Gsn, Hdac6, Hdgfl3, Hip1r, Inpp5j, Inpp5k, Kank1, Kank2, Kank3,
Kank4, Kat2a, Kat2b, Katnb1, Kifc1, Lima1, Lmod1, Lmod2, Lmod3, Map1a, Map1b, Map2, Map3k1, Map6d1, Mapre1, Met, Mfn2, Mid1, Mid1ip1, Mkks, Myadm, Myoc, Nav3, Npm1, Nubp1,
Oaz3, Pak2, Pecam1, Pfn1, Pfn2, Phldb2, Pick1, Pik3ca, Pik3r1, Plekhh2, Ppfia1, Ppp1r9a, Prkcd, Prkn, Rab40b, Rbm14, Rdx, Rhpn1, Rhpn2, Rp1, S1pr1, Saxo6, Scin, Sgk1, Shank1,
Shank3, Shroom2, Slit2, Smad4, Snca, Specc1l, Spef1, Ssh1, Ssh2, Ssh3, Stmn1, Stmn2, Svil, Swap70, Tacstd2, Taok1, Tbcd, Tjp1, Tlr2, Tmeff2, Tmem67, Tmod1, Tmod2, Tmod3, Tmod4,
Tmsb15b2, Tmsb4x, Tpm1, Tpx2, Trim37, Trim54, Ttbk2, Tubb4a, Twf1, Twf2, Vil1, Vill, Was, Wasf2, Wdr47

Identifier: GO:0051494
Synonyms: down regulation of cytoskeleton organization; down-regulation of cytoskeleton organization; downregulation of cytoskeleton organization; negative regulation of cytoskeleton organisation
Parent terms: is a negative regulation of organelle organization; is a regulation of cytoskeleton organization
Regulates: negatively regulates cytoskeleton organization
Child terms with annotated genes: negative regulation of actin filament depolymerization (36); negative regulation of actin filament polymerization (51); negative regulation of microtubule polymerization or depolymerization (53); negative regulation of actin filament bundle assembly (41); negative regulation of centrosome cycle (12); negative regulation of actin nucleation (9); negative regulation of sarcomere organization (2); negative regulation of cardiac myofibril assembly (1)
